# Diaphragmatic hernia-short bowel-asplenia syndrome ORPHA:527468

Organism: Homo sapiens
Source: Enrichr library Orphanet Augmented 2021
Set type: genes associated with a disease
Resource: http://www.orphadata.org/

Genes (101):
AC018755 AC079325 ADGRE3 ANPEP AQP9 BPI BST1 C19orf38 C3AR1 C5AR1 CCR1 CD14 CD300C CD300E CD300LB CD300LF CD302 CD33 CD68 CD93 CEACAM4 CFD CLEC10A CLEC12A CLEC12B
CLEC4A CLEC4D CLEC5A CSF1R CSF2RB CSF3R DOK3 EMILIN2 FCER1G FCGR1BP FCGR1CP FCGR2A FCN1 FES FOLR3 FPR1 FPR2 HCK HHEX HK3 HLX IL17RA IRAK3 ITGAX LILRA1
LILRA2 LILRA3 LILRA5 LILRA6 LILRB2 LILRB3 LRRC25 LST1 MCEMP1 MILR1 MNDA MPP1 MS4A14 MS4A4A MYO1F NFAM1 NLRC4 OR52K3P OSCAR P2RX1 PILRA PLAUR PLEKHO2 PPM1F RETN
RNASE2 SCARF1 SIGLEC1 SIGLEC14 SIGLEC22P SIGLEC5 SIGLEC7 SIGLEC9 SIRPA SIRPB1 SIRPB2 SIRPD SPI1 SRGN STAB1 TBXAS1 TFEC TIFAB TLR4 TLR8 TNFAIP2 TNFAIP6 TNFRSF1B TREM1 TREML4
TYROBP
